# Occupational Diseases

Organism: Homo sapiens
Source: DisGeNET, all sources
Class: Disease or Syndrome

Score 0.3 or more (11):
- ALB (albumin)
- CYP1A1 (cytochrome P450 family 1 subfamily A member 1)
- CYP2D6 (cytochrome P450 family 2 subfamily D member 6 (gene/pseudogene))
- NQO1 (NAD(P)H quinone dehydrogenase 1)
- ERCC2 (ERCC excision repair 2, TFIIH core complex helicase subunit)
- MPO (myeloperoxidase)
- PON1 (paraoxonase 1)
- TGFB1 (transforming growth factor beta 1)
- TIMP2 (TIMP metallopeptidase inhibitor 2)
- XRCC1 (X-ray repair cross complementing 1)
- CARD8 (caspase recruitment domain family member 8)

Score below 0.1, mostly text-mined (11):
- NAT2 (N-acetyltransferase 2)
- ANGPT1 (angiopoietin 1)
- ANGPT2 (angiopoietin 2)
- VPS51 (VPS51 subunit of GARP complex)
- CYP2E1 (cytochrome P450 family 2 subfamily E member 1)
- EGFR (epidermal growth factor receptor)
- GSTM1 (glutathione S-transferase mu 1)
- GSTP1 (glutathione S-transferase pi 1)
- GSTT1 (glutathione S-transferase theta 1)
- TM7SF2 (transmembrane 7 superfamily member 2)
- HPGDS (hematopoietic prostaglandin D synthase)

UMLS: C0028797
